nuclear lumen
Bos taurus, Gene Ontology annotations

The volume enclosed by the nuclear inner membrane.

Identifier: GO:0031981
Parent terms: is a intracellular organelle lumen; part of nucleus
Child terms with annotated genes: nuclear exosome (RNase complex) (11); nuclear chromosome (165); nucleoplasm (2111); nucleolus (660); nuclear matrix (59); nuclear proteasome complex (1); nuclear periphery (23); perinucleolar compartment (3)
Aspect: cellular component
Further genes annotated only to more specific terms: 2507
Evidence codes: IEA electronic annotation

Genes annotated directly: located in, IEA (47):
LIG3, TRIM24, TNPO1, PPIG, ACIN1, LOC508131, ZNF879, BNC1, ZNF404, PAXIP1, ZNF300, PUS1, SYNE2, ZNF667, NCAPD3, ZNF410, LOC112441491, POLR3B, PRPF40B, CXXC1, WAPL, ZFP90, ZNF35, ZNF93, LOC785630,
SATB1, NEK2, ZNF814, SMC3, LOC528802, REV3L, GINS2, SATB2, ZNF146, ZNF248, ZNF329, SF3B1, LMNA, CUL2, ADAR, ZNF275, KAT8, ZNF829, A0AAA9TT24, MLH1, POLE2, ZNF250
